# synaptic signaling via neuropeptide

Organism: Sus scrofa
Source: Gene Ontology annotations
Aspect: biological process
Evidence codes: IBA biological aspect of ancestor; IEA electronic annotation

Cell-cell signaling to or from a synapse, mediated by a peptide.

Genes annotated directly (1):
- VGF (VGF nerve growth factor inducible): involved in, IBA

Genes annotated directly: involved in, IEA (4):
- GRID1 (glutamate ionotropic receptor delta type subunit 1)
- GRID2 (glutamate ionotropic receptor delta type subunit 2)
- GRM1 (glutamate metabotropic receptor 1)
- NPY5R (neuropeptide Y receptor Y5)

Identifier: GO:0099538
Parent terms: is a synaptic signaling
